Disease: Hereditary Sensory and Autonomic Neuropathies
Species: Homo sapiens
Database: DisGeNET, all sources
UMLS: C0027889
Class: Disease or Syndrome

Score 0.3 or more (4):
RETREG1 DNMT1 NGF NTRK1

Score below 0.1, mostly text-mined (21):
DST, SPTLC1, WNK1, ATL3, NAA50, SCN9A, ELP1, SPTLC2, FLVCR1, PRDM12, ACTB, COX8A, LIFR, FSCN1, RAB7A, MFN2, DNM1L, GABARAP, ARL6IP1, ATL1, RAB7B
